Organism: Homo sapiens
Source: CellMarker 2.0
Tissue: Spleen
Condition: normal

Marker genes (12):
- GAPDH (glyceraldehyde-3-phosphate dehydrogenase): experiment (PMID 34872616)
- HSP90B1 (heat shock protein 90 beta family member 1): experiment (PMID 34872616)
- IGHA1 (immunoglobulin heavy constant alpha 1): experiment (PMID 34872616)
- IGHA2 (immunoglobulin heavy constant alpha 2 (A2m marker)): experiment (PMID 34872616)
- IGHG1 (immunoglobulin heavy constant gamma 1 (G1m marker)): experiment (PMID 34872616)
- IGHM (immunoglobulin heavy constant mu): experiment (PMID 34872616)
- IGKC (immunoglobulin kappa constant): experiment (PMID 34872616)
- IGLC2 (immunoglobulin lambda constant 2): experiment (PMID 34872616)
- IGLC3 (immunoglobulin lambda constant 3 (Kern-Oz+ marker)): experiment (PMID 34872616)
- MKI67 (marker of proliferation Ki-67): experiment (PMID 34872616)
- MZB1 (marginal zone B and B1 cell specific protein): experiment (PMID 34872616)
- TUBA1B (tubulin alpha 1b): experiment (PMID 34872616)

Cell type: Plasmablast, Spleen
Cell Ontology: CL:0000980
Papers: geneBasis: an iterative approach for unsupervised selection of targeted gene panels from scRNA-seq. Genome biology 2021 (PMID 34872616)
